serotonin
Homo sapiens, DSigDB

Evidence: ChEMBL activity

Targets (4):
- CYP1A2 (cytochrome P450 family 1 subfamily A member 2): AC50 7943.28 nM; AC50 1995.26 nM
- EHMT2 (euchromatic histone lysine methyltransferase 2): Potency 21192.3 nM
- KAT2A (lysine acetyltransferase 2A): Potency 11220.2 nM
- TSHR (thyroid stimulating hormone receptor): Potency 31622.8 nM
